cell adhesion mediated by integrin
Homo sapiens, Gene Ontology annotations

The attachment of a cell, either to another cell or to an underlying substrate such as the extracellular matrix, via an integrin, a heterodimeric adhesion receptor formed by the non-covalent association of particular alpha and beta subunits.

Identifier: GO:0033627
Synonyms: cell adhesion mediated by integrin complex
Parent terms: is a cell adhesion
Child terms with annotated genes: cell-cell adhesion mediated by integrin (18)
Aspect: biological process
Evidence codes: IBA biological aspect of ancestor; IDA direct assay; IEA electronic annotation; IMP mutant phenotype; ISS sequence or structural similarity

Genes annotated directly (23):
- ITGB6 (integrin subunit beta 6): involved in, IDA PMID:17158881; IBA; IEA
- ITGAL (integrin subunit alpha L): involved in, IDA (part of leukocyte cell-cell adhesion) PMID:1676048
- ADAM9 (ADAM metallopeptidase domain 9): involved in, IMP PMID:17704059; ISS
- SNED1 (sushi, nidogen and EGF like domains 1): involved in, IDA PMID:39713860
- ITGAV (integrin subunit alpha V): involved in, IDA PMID:12807887; IDA PMID:17158881; IEA
- CCN3 (cellular communication network factor 3): involved in, IDA PMID:12695522; IDA PMID:15611078
- VTN (vitronectin): involved in, IDA PMID:8837777; IBA
- EMILIN2 (elastin microfibril interfacer 2): involved in, ISS
- MMRN1 (multimerin 1): involved in, IDA PMID:16363244; IBA
- ITGA2 (integrin subunit alpha 2): involved in, IMP (has input collagen type I trimer; occurs in myoblast; has input collagen type IV trimer; occurs in myoblast) PMID:11518510
- ITGB2 (integrin subunit beta 2): involved in, IDA (part of leukocyte cell-cell adhesion) PMID:1676048; IBA
- ITGB3 (integrin subunit beta 3): involved in, IDA PMID:12807887; IMP PMID:8837777; IBA
- VCAM1 (vascular cell adhesion molecule 1): involved in, IEA
- ADAM17 (ADAM metallopeptidase domain 17): involved in, IDA PMID:14970227
- ICAM4 (intercellular adhesion molecule 4 (Landsteiner-Wiener blood group)): involved in, IEA
- COL16A1 (collagen type XVI alpha 1 chain): involved in, IDA PMID:16754661
- ICAM2 (intercellular adhesion molecule 2): involved in, IDA PMID:2497351; IEA
- FBN1 (fibrillin 1): involved in, IDA PMID:12807887; IDA PMID:17158881
- ITGA5 (integrin subunit alpha 5): involved in, IDA PMID:12807887; IDA PMID:17158881; IEA
- ITGA11 (integrin subunit alpha 11): involved in, IMP (has input collagen type I trimer; occurs in myoblast; has input collagen type IV trimer; occurs in myoblast) PMID:11518510
- FYB2 (FYN binding protein 2): involved in, IMP PMID:27335501
- EMILIN1 (elastin microfibril interfacer 1): involved in, IBA; IEA
- ITGB1 (integrin subunit beta 1): involved in, IDA PMID:12807887; IDA PMID:17158881; ISS (part of cellular response to ATP; occurs in microglial cell); IBA

Genes annotated directly: involved in, IBA (6):
ITGB4, ITGB5, ITGB7, ITGB8, ITGBL1, MMRN2

Complexes and other annotated entities (4):
- EMILIN1 (elastin microfibril interfacer 1): involved in, IBA; IEA
- Multimerin-1 complex: involved in, IDA PMID:16363244
- Platelet glycoprotein Ia* complex: involved in, IDA PMID:16363244
- 155 kDa platelet multimerin complex: involved in, IDA PMID:16363244

Further genes annotated to more specific terms (10):
- ICAM1 (intercellular adhesion molecule 1)
- ICAM3 (intercellular adhesion molecule 3)
- ICAM5 (intercellular adhesion molecule 5)
- ITGA2B (integrin subunit alpha 2b)
- ITGA4 (integrin subunit alpha 4)
- ITGAD (integrin subunit alpha D)
- ITGAM (integrin subunit alpha M)
- ITGAX (integrin subunit alpha X)
- NPNT (nephronectin)
- PLPP3 (phospholipid phosphatase 3)
